# calcium-dependent phospholipid binding

Organism: Homo sapiens
Source: Harmonizome dataset GO Molecular Function Annotations 2023
Set type: molecular function
Association: gene-molecular function associations from curated gene annotations
Measurement: association by literature curation

Interacting selectively and non-covalently with phospholipids, a class of lipids containing phosphoric acid as a mono- or diester, in the presence of calcium. (Gene Ontology, GO_0005544)

Genes (48):
ANXA1 ANXA13 ANXA2 ANXA2P2 ANXA3 ANXA4 ANXA5 ANXA6 ANXA8 C2CD5 CPNE1 CPNE2 CPNE3 CPNE4 CPNE5 CPNE6 CPNE7 CPNE8 CPNE9 DOC2B DYSF ESYT1 ESYT2 ESYT3 MCTP1
MCTP2 PCLO PLA2G4A PLA2G4B PLA2G4C PLA2G4D PLA2G4E PLA2G4F RPH3A SYT1 SYT10 SYT11 SYT13 SYT15 SYT17 SYT2 SYT3 SYT4 SYT5 SYT6 SYT7 SYT8 SYT9

Link: http://amigo.geneontology.org/amigo/term/GO:0005544
